Transcription factor: PHF20 (PHD finger protein 20)
Species: Homo sapiens
Database: ChEA3 tissue library, other lower GI
Content: genes co-expressed with the factor in samples of this tissue

Co-expressed genes (300):
FRG1, GNL3L, EIF2S2, DYNC1I2, NSRP1, FAM133B, PFDN1, SEM1, RAB13, MESD, DDX18, RFC1, CWF19L2, CFDP1, MRPS33, SREK1IP1, TBCA, TMCO1, PDCD5, TRMT10B, RPL38, ZCCHC9, PET100, NMT2, SNRPF,
EIF5B, SNRPB2, RPS27L, METAP2, NRDE2, CEBPZ, OST4, SDCCAG8, IAH1, MRPL48, CCDC174, DDX21, TMA16, NMT1, RPL36AL, PFDN2, NDUFC1, SEC61G, KNOP1, RP11-449H3.3, ATP5ME, TMEM223, KRTCAP2, DALRD3, NDUFB4,
MED19, TCEAL9, GEMIN6, IFT22, IMMP1L, NSA2, TMEM179B, TMA7, NDUFA3, MRPL40, NAA20, RSRC1, WDR70, MRPL1, SERF2, NEDD8, PUM3, TRAPPC2L, SNRNP35, SYF2, ZNHIT3, COMMD6, MRPL33, PHAX, FRG1HP,
MRPS21, ABCF1, RPAIN, SEC11A, MRPS15, RBX1, ZNF90, ELOC, CMB9-22P13.1, NOP58, RSRC2, TRMT112, SELENOK, TRAPPC4, DDX27, ZC3H8, SNRPD1, UPF2, RPS29, TMEM18, RBM34, SSBP1, CERS5, LYRM4, CCDC59,
SPCS2, PIN4, ZRSR2, CIRSR, COX6B1, MRPL57, RSBN1L, AP4M1, UQCR11, S100A13, UBA52, HSPBP1, ATP5MF, BOLA3, SNRNP27, NUP85, TRAPPC1, ATP5MG, UQCRQ, SELENOS, FSAF1, BORCS8, POLR2J3, TMBIM4, GARRE1,
SPAG7, RBM8A, SNU13, ATP5PF, U47924.6, UQCR10, POLR1C, TRNAU1AP, NDUFA1, H4C3, SOX4, TMEM258, CSTB, DDX19A, SSR4, EMC3, ATP5MJ, TTF1, TIMM44, NDUFB2, PFDN5, NDUFV3, MRPL22, CEP89, COXFA4,
PAM16, EIF4E2, CMSS1, SAP18, CA5A, LDLRAD2, TOMM22, PSMD9, TIMM8B, DCPS, CNPY2, SNRPD3, PTCD1, TMEM11, TRUB2, UFC1, CHCHD1, ERICH1, POLR2I, MRNIP, SCNM1, PFDN4, COX7A2, COX7C, CCDC127,
MRPS11, RPP21, COX6C, CRCP, GRPEL1, ZNHIT1, STX8, PHPT1, SYAP1, MPHOSPH6, EMC4, NDUFB11, VPS28, CTC-487M23.8, TOMM7, RAD51C, POLR1G, TOMM6, CINP, INO80B, PSMB2, ATP5MK, SNRPG, IWS1, BUD31,
SPRYD4, AAK1, NDUFB9, WBP4, DYNLRB1, CWC25, CHMP2A, POLR2L, PWP1, BLOC1S1, TOMM5, MPG, HMGXB4, TBCB, NAA38, RPL32P3, SRP14, CETN2, NUPR1, GTF2H5, AHI1, MICOS13, EMX2, RBMX2, HMOX2,
FKBP2, C11orf98, PSMC1, AKR1B1, POLR2J, RPS13, ZMAT2, ATP6V0E1, NDUFS5, ANAPC11, UXT, RNF181, ATP5IF1, ATP6V1F, PDCD11, PIGU, TSLIG1, ORAI2, PLTP, IFT20, BRD3, POLR2F, OTUB1, ELOB, TAF11,
MRPL27, SNRPD2, CMTM7, MRPL24, DHRS7B, BOLA1, MPLKIP, YIPF2, UQCRH, CCDC167, DNAJC17, MRPL20, NDUFAF2, UQCC5, RPS28, RPL36, TRAPPC3, FAU, PTRH2, ROMO1, PSMB1, HM13, HIGD2A, RPL37, MGST3,
DPCD, RPL27A, PHKG1, U2AF1, TMSB4XP4, SH3BGRL3, RPL26L1, CIAO2B, DRG1, MPHOSPH8, NDUFV2, C9orf78, FMC1, DPY30, PFDN6, TMEM9, ZCCHC17, RUVBL1, SARNP, MIEN1, MAGOH, RNF7, MICOS10, DPM3, ZC3H13
